nucleotide transmembrane transporter activity
Xenopus laevis, Gene Ontology annotations

Enables the transfer of a nucleotide, any compound consisting of a nucleoside that is esterified with (ortho)phosphate, from one side of a membrane to the other.

Identifier: GO:0015215
Parent terms: is a organophosphate ester transmembrane transporter activity; is a nucleobase-containing compound transmembrane transporter activity
Child terms with annotated genes: purine nucleotide transmembrane transporter activity (10); pyrimidine nucleotide transmembrane transporter activity (2)
Aspect: molecular function
Evidence codes: IEA electronic annotation

Genes annotated directly (1):
- slc25a32.L (solute carrier family 25 (mitochondrial folate carrier), member 32 L homeolog): enables, IEA

Further genes annotated to more specific terms (12):
- slc25a36.S (solute carrier family 25 (pyrimidine nucleotide carrier), member 36 S homeolog)
- slc25a5.L (solute carrier family 25 member 5 L homeolog)
- slc25a5.S (solute carrier family 25 member 5 S homeolog)
- slc25a47.L (solute carrier family 25 member 47 L homeolog)
- slc25a24.S (solute carrier family 25 member 24 S homeolog)
- slc17a9.L (solute carrier family 17 member 9 L homeolog)
- slc25a4.S (solute carrier family 25 member 4 S homeolog)
- slc25a36.L (solute carrier family 25 (pyrimidine nucleotide carrier), member 36 L homeolog)
- slc25a42.S (solute carrier family 25 member 42 S homeolog)
- slc25a4.L (solute carrier family 25 member 4 L homeolog)
- slc17a9.S (solute carrier family 17 member 9 S homeolog)
- slc25a24.L (solute carrier family 25 member 24 L homeolog)
